Relations of Homo sapiens ARID5A in curated interaction databases, through Pathway Commons

ARID5A interacts with ACTMAP (IntAct/BioGRID) [PMID 32296183]; ALDH9A1 (IntAct/BioGRID) [PMID 24981860]; ANKRD11 (IntAct/BioGRID) [PMID 32296183]; AR (IntAct/BioGRID) [PMID 15941852]; ATP6V0D2 (IntAct/BioGRID) [PMID 32296183]; ATXN1 (IntAct/BioGRID/HPRD) [PMID 16713569, 23275563, 32814053]; ATXN1L (IntAct/BioGRID) [PMID 32296183]; BAG4 (IntAct/BioGRID) [PMID 32296183]; BAHD1 (IntAct/BioGRID) [PMID 32296183]; BANP (IntAct/BioGRID) [PMID 32296183]; BOLL (IntAct/BioGRID) [PMID 32296183]; C14orf119 (IntAct/BioGRID) [PMID 32296183]; CAMK2A (IntAct/BioGRID) [PMID 32296183]; CATSPER1 (IntAct/BioGRID) [PMID 32296183]; CCDC120 (IntAct/BioGRID) [PMID 32296183]; CCDC57 (IntAct/BioGRID) [PMID 32296183]; CKS1B (IntAct/BioGRID) [PMID 25416956, 32296183]; COX5B (IntAct/BioGRID) [PMID 32296183]; CRY1 (IntAct) [PMID 23133559]; CRYBA1 (IntAct/BioGRID) [PMID 32296183]; CRYBA2 (IntAct/BioGRID) [PMID 32296183]; CYSRT1 (IntAct/BioGRID) [PMID 32296183]; DAB1 (IntAct/BioGRID) [PMID 25416956]; DAZAP2 (IntAct/BioGRID) [PMID 25416956, 32296183]; DCAF7 (IntAct/BioGRID) [PMID 24981860].
ARID5A interacts with DOK6 (IntAct/BioGRID) [PMID 32296183]; DTX2 (IntAct/BioGRID) [PMID 32296183]; ESR1 (IntAct/BioGRID) [PMID 15941852]; ESR2 (IntAct/BioGRID) [PMID 15941852]; ESRP1 (IntAct/BioGRID) [PMID 32296183]; FAM168B (IntAct/BioGRID) [PMID 32296183]; FHL3 (IntAct/BioGRID) [PMID 32296183]; FOXD2 (IntAct/BioGRID) [PMID 32296183]; FOXH1 (IntAct/BioGRID) [PMID 32296183]; GATA5 (IntAct/BioGRID) [PMID 32296183]; GLIS2 (IntAct/BioGRID) [PMID 32296183]; GOLGA2 (IntAct/BioGRID) [PMID 25416956]; GRB2 (IntAct/BioGRID) [PMID 32296183]; H2BC21 (IntAct/BioGRID) [PMID 30021884]; HDAC7 (IntAct/BioGRID) [PMID 32296183]; HOXA1 (IntAct/BioGRID) [PMID 32296183]; HSD3B7 (IntAct/BioGRID) [PMID 32296183]; INIP (IntAct/BioGRID) [PMID 32296183]; IRX6 (IntAct/BioGRID) [PMID 32296183]; KAZN (IntAct/BioGRID) [PMID 32296183]; KCTD9 (IntAct/BioGRID) [PMID 32296183]; KDF1 (IntAct/BioGRID) [PMID 32296183]; KRT40 (IntAct/BioGRID) [PMID 25416956]; KRTAP10-8 (IntAct/BioGRID) [PMID 32296183]; KRTAP12-2 (IntAct/BioGRID) [PMID 25416956, 32296183].
ARID5A interacts with KRTAP12-4 (IntAct/BioGRID) [PMID 25416956]; KRTAP15-1 (IntAct/BioGRID) [PMID 32296183]; KRTAP19-3 (IntAct/BioGRID) [PMID 32296183]; KRTAP19-5 (IntAct/BioGRID) [PMID 32296183]; KRTAP19-7 (IntAct/BioGRID) [PMID 32296183]; KRTAP22-1 (BioGRID) [PMID 32296183]; KRTAP26-1 (IntAct/BioGRID) [PMID 32296183]; KRTAP3-3 (IntAct/BioGRID) [PMID 32296183]; KRTAP6-1 (IntAct/BioGRID) [PMID 32296183]; KRTAP6-2 (IntAct/BioGRID) [PMID 32296183]; KRTAP6-3 (BioGRID) [PMID 32296183]; KRTAP7-1 (IntAct/BioGRID) [PMID 32296183]; KRTAP8-1 (IntAct/BioGRID) [PMID 32296183]; LASP1 (IntAct/BioGRID) [PMID 32296183]; LENG8 (IntAct/BioGRID) [PMID 32296183]; LIMS3 (BioGRID) [PMID 32296183]; LIMS4 (IntAct/BioGRID) [PMID 32296183]; LITAF (IntAct/BioGRID) [PMID 32296183]; LMO2 (IntAct/BioGRID) [PMID 32296183]; MAB21L2 (IntAct/BioGRID) [PMID 32296183]; MAGED1 (IntAct/BioGRID) [PMID 32296183]; MDFI (IntAct/BioGRID) [PMID 25416956, 32296183]; MIEN1 (IntAct/BioGRID) [PMID 32296183]; MKRN3 (IntAct/BioGRID) [PMID 32296183]; MORN3 (IntAct/BioGRID) [PMID 32296183].
ARID5A interacts with MYLIP (IntAct/BioGRID) [PMID 32296183]; NPM1 (BioGRID) [PMID 15941852]; NUDT22 (IntAct/BioGRID) [PMID 32296183]; ODAM (IntAct/BioGRID) [PMID 32296183]; OLIG3 (IntAct/BioGRID) [PMID 32296183]; OTX1 (IntAct/BioGRID) [PMID 32296183]; PHF1 (IntAct/BioGRID) [PMID 32296183]; PIBF1 (BioGRID) [PMID 32296183]; PIN1 (IntAct/BioGRID) [PMID 32296183]; PITX1 (IntAct/BioGRID) [PMID 32296183]; PLA2G10 (IntAct/BioGRID) [PMID 32296183]; PLAGL2 (IntAct/BioGRID) [PMID 32296183]; PLEKHN1 (IntAct/BioGRID) [PMID 32296183]; PML (BioGRID) [PMID 15941852]; PNMA1 (IntAct/BioGRID) [PMID 25416956, 32296183]; POU1F1 (IntAct/BioGRID) [PMID 32296183]; PRDM6 (IntAct/BioGRID) [PMID 32296183]; PRKAB2 (IntAct/BioGRID) [PMID 32296183]; PRR20A (BioGRID) [PMID 32296183]; PRR20B (BioGRID) [PMID 32296183]; PRR20C (BioGRID) [PMID 32296183]; PRR20D (IntAct/BioGRID) [PMID 32296183]; PRR20E (BioGRID) [PMID 32296183]; QRICH1 (IntAct/BioGRID) [PMID 32296183]; RARA (IntAct/BioGRID) [PMID 15941852].
ARID5A interacts with RBFOX1 (IntAct/BioGRID) [PMID 32296183]; RBPMS (IntAct/BioGRID) [PMID 25416956, 32296183]; RBPMS2 (IntAct/BioGRID) [PMID 32296183]; RFC5 (IntAct/BioGRID) [PMID 32296183]; RHOXF2 (IntAct/BioGRID) [PMID 25416956]; RNF44 (IntAct/BioGRID) [PMID 32296183]; ROR2 (IntAct/BioGRID) [PMID 32296183]; RXRA (IntAct/BioGRID) [PMID 15941852]; SEC24A (IntAct/BioGRID) [PMID 32296183]; SH2D2A (IntAct/BioGRID) [PMID 25814554]; SMYD1 (IntAct/BioGRID) [PMID 32296183]; SOHLH1 (IntAct/BioGRID) [PMID 32296183]; SOX5 (IntAct/BioGRID) [PMID 21516116, 25416956]; TEKT3 (IntAct/BioGRID) [PMID 32296183]; TEKT4 (IntAct/BioGRID) [PMID 32296183]; TENT5A (BioGRID) [PMID 32296183]; TENT5D (IntAct/BioGRID) [PMID 32296183]; TGM7 (IntAct/BioGRID) [PMID 32296183]; THRA (BioGRID) [PMID 15941852]; TNS2 (IntAct/BioGRID) [PMID 32296183]; TRAF1 (IntAct/BioGRID) [PMID 32296183]; TRIM27 (IntAct/BioGRID) [PMID 32296183]; TRIM73 (BioGRID) [PMID 32296183]; TRIM74 (IntAct) [PMID 32296183]; TSC1 (IntAct/BioGRID) [PMID 32296183].
ARID5A interacts with TSEN15 (IntAct/BioGRID) [PMID 32296183]; TSSK3 (IntAct/BioGRID) [PMID 32296183]; UBTD2 (IntAct/BioGRID) [PMID 32296183]; USP20 (BioGRID) [PMID 32296183]; VAC14 (IntAct/BioGRID) [PMID 32296183]; VENTX (IntAct/BioGRID) [PMID 32296183]; ZC3H10 (IntAct/BioGRID) [PMID 32296183]; ZIC1 (IntAct/BioGRID) [PMID 32296183]; ZNF503 (IntAct/BioGRID) [PMID 32296183]; ZNF765 (IntAct/BioGRID) [PMID 32296183].